# tRNA-intron lyase activity

Organism: Danio rerio
Source: Gene Ontology annotations
Aspect: molecular function
Evidence codes: IEA electronic annotation

Catalysis of the reaction: pretRNA = a 3'-half-tRNA molecule with a 5'-OH end + a 5'-half-tRNA molecule with a 2',3'-cyclic phosphate end + an intron with a 2',3'-cyclic phosphate and a 5'-hydroxyl terminus.

Genes annotated directly (1):
- tsen34 (TSEN34 tRNA splicing endonuclease subunit): enables, IEA

Identifier: GO:0000213
Synonyms: tRNA-intron endonuclease activity; tRNA-intron endoribonuclease activity
Parent terms: is a RNA endonuclease activity; is a tRNA-specific ribonuclease activity; is a phosphorus-oxygen lyase activity
